IPW
Homo sapiens, miEAA, NPInter mature

microRNAs (45):
hsa-miR-106a-3p hsa-miR-106b-3p hsa-miR-129-5p hsa-miR-140-3p hsa-miR-154-3p hsa-miR-155-3p hsa-miR-15b-5p hsa-miR-16-1-3p hsa-miR-186-3p hsa-miR-188-3p hsa-miR-195-3p hsa-miR-208b-3p hsa-miR-20b-3p hsa-miR-212-5p hsa-miR-217-5p hsa-miR-218-1-3p hsa-miR-221-3p hsa-miR-28-3p hsa-miR-302a-3p hsa-miR-3139 hsa-miR-339-5p hsa-miR-340-5p hsa-miR-362-5p hsa-miR-374a-3p hsa-miR-374b-3p
hsa-miR-376c-3p hsa-miR-382-5p hsa-miR-409-5p hsa-miR-450a-1-3p hsa-miR-455-3p hsa-miR-485-3p hsa-miR-488-3p hsa-miR-491-3p hsa-miR-495-3p hsa-miR-500b-5p hsa-miR-519d-3p hsa-miR-520f-3p hsa-miR-526b-3p hsa-miR-539-3p hsa-miR-542-3p hsa-miR-5688 hsa-miR-6866-3p hsa-miR-6884-5p hsa-miR-708-3p hsa-miR-93-3p
